Gene set: gubernacular retractor muscle(WBbt:0005825)
Species: Caenorhabditis elegans
Database: WormEnrichr library Anatomic Associations WormBase 2018
Set type: genes associated with an anatomical structure

Genes (16):
acr-16 ccpp-1 egl-5 etr-1 gsa-1 itr-1 lev-11 plc-3 plx-1 smp-1 tni-3 unc-29 unc-38 unc-45 unc-63 unc-7
